Compounds and their targets, DrugCentral
Organism: Emericella nidulans

eosin: RmtA (rmtA; pIC50 4.74; enzyme)
suramin: RmtA (rmtA; pIC50 5.23; enzyme)
